intermediate-density lipoprotein particle
Homo sapiens, Gene Ontology annotations

A triglyceride-rich lipoprotein particle that typically contains APOB100, APOE and APOCs and has a density of 1.006-1.019 g/ml and a diameter of between 25-30 nm. IDL particles are found in blood and are formed by the delipidation of very-low-density lipoprotein particles (VLDL). IDL particles are removed from blood by the liver, following binding to the APOE receptor, or are converted to low-density lipoprotein (LDL).

Identifier: GO:0034363
Synonyms: IDL complex; IDL particle; intermediate-density lipoprotein complex
Parent terms: is a triglyceride-rich plasma lipoprotein particle
Aspect: cellular component
Evidence codes: IBA biological aspect of ancestor; IDA direct assay; IPI physical interaction

Genes annotated directly (5):
- APOE (apolipoprotein E): part of, IDA PMID:17336988; IDA PMID:22138302; IDA PMID:2280190; IDA PMID:9211985
- APOC2 (apolipoprotein C2): part of, IDA PMID:17336988; IBA
- APOC3 (apolipoprotein C3): part of, IDA PMID:17336988; IBA
- APOB (apolipoprotein B): part of, IDA PMID:1917954
- APP (amyloid beta precursor protein): part of, IDA PMID:22138302; IPI with APOE PMID:9211985
